Disease: Esophageal Neoplasms
Species: Homo sapiens
Database: DisGeNET, all sources
UMLS: C0014859
Class: Neoplastic Process

Score 0.3 or more (78):
- CDKN2A (cyclin dependent kinase inhibitor 2A)
- EGFR (epidermal growth factor receptor)
- PTGS2 (prostaglandin-endoperoxide synthase 2)
- TP53 (tumor protein p53)
- WWOX (WW domain containing oxidoreductase)
- DCC (DCC netrin 1 receptor)
- LZTS1 (leucine zipper tumor suppressor 1)
- ADH1B (alcohol dehydrogenase 1B (class I), beta polypeptide)
- ALDH2 (aldehyde dehydrogenase 2 family member)
- RNF6 (ring finger protein 6)
- TGFBR2 (transforming growth factor beta receptor 2)
- CASP8 (caspase 8)
- CCND1 (cyclin D1)
- BCL2 (BCL2 apoptosis regulator)
- ERBB2 (erb-b2 receptor tyrosine kinase 2)
- MIR21 (microRNA 21)
- MIR145 (microRNA 145)
- XIAP (X-linked inhibitor of apoptosis)
- ABCB1 (ATP binding cassette subfamily B member 1)
- RUNX3 (RUNX family transcription factor 3)
- MET (MET proto-oncogene, receptor tyrosine kinase)
- PRDX1 (peroxiredoxin 1)
- LGALS3 (galectin 3)
- KDR (kinase insert domain receptor)
- MMP14 (matrix metallopeptidase 14)
- SOX2 (SRY-box transcription factor 2)
- PRDX2 (peroxiredoxin 2)
- BAX (BCL2 associated X, apoptosis regulator)
- SERPINB3 (serpin family B member 3)
- SOD2 (superoxide dismutase 2)
- XRCC3 (X-ray repair cross complementing 3)
- MIR200C (microRNA 200c)
- ABL1 (ABL proto-oncogene 1, non-receptor tyrosine kinase)
- ACTB (actin beta)
- ALOX15 (arachidonate 15-lipoxygenase)
- CDH13 (cadherin 13)
- SFN (stratifin)
- CXCL2 (C-X-C motif chemokine ligand 2)
- TPM1 (tropomyosin 1)
- NR1I2 (nuclear receptor subfamily 1 group I member 2)
- WIF1 (Wnt inhibitory factor 1)
- MLH3 (mutL homolog 3)
- MARCHF8 (membrane associated ring-CH-type finger 8)
- MIR98 (microRNA 98)
- ZNF667-AS1 (ZNF667 antisense RNA 1)
- ADH7 (alcohol dehydrogenase 7 (class IV), mu or sigma polypeptide)
- AQP3 (aquaporin 3 (Gill blood group))
- BCL2A1 (BCL2 related protein A1)
- CCNH (cyclin H)
- CRYAB (crystallin alpha B)
- CSF3 (colony stimulating factor 3)
- CYP19A1 (cytochrome P450 family 19 subfamily A member 1)
- CYP26A1 (cytochrome P450 family 26 subfamily A member 1)
- ENO1 (enolase 1)
- GAPDH (glyceraldehyde-3-phosphate dehydrogenase)
- GNG7 (G protein subunit gamma 7)
- GRIK2 (glutamate ionotropic receptor kainate type subunit 2)
- MAP3K3 (mitogen-activated protein kinase kinase kinase 3)
- MT1G (metallothionein 1G)
- NOS2 (nitric oxide synthase 2)
- NOS3 (nitric oxide synthase 3)
- PHB1 (prohibitin 1)
- PTGS1 (prostaglandin-endoperoxide synthase 1)
- SNAI2 (snail family transcriptional repressor 2)
- SST (somatostatin)
- TGM2 (transglutaminase 2)
- TPM4 (tropomyosin 4)
- TUFM (Tu translation elongation factor, mitochondrial)
- UCHL1 (ubiquitin C-terminal hydrolase L1)
- TNFRSF10A (TNF receptor superfamily member 10a)
- AKAP13 (A-kinase anchoring protein 13)
- BBC3 (BCL2 binding component 3)
- GHRL (ghrelin and obestatin prepropeptide)
- RPRM (reprimo, TP53 dependent G2 arrest mediator homolog)
- SMYD2 (SET and MYND domain containing 2)
- TRMT11 (tRNA methyltransferase 11)
- MACIR (macrophage immunometabolism regulator)
- SLC30A7 (solute carrier family 30 member 7)

Score 0.1 to 0.3 (96):
MYC CXCL1 IL5 MXI1 HMOX1 CTNNA1 PLCE1 STK11 MUC1 RHBDF2 SLC52A3 RUNX1 HLA-A ADH4 CHEK2 SLC39A6 AHR AKT1 AMPH CALR CDH17 CLN3 CRP CSNK1A1 CTNNB1
CYP1A1 CYP2E1 ERCC1 FKBP1A GSTM1 GSTP1 GSTT1 IL6 KIT MCC MGMT MTAP MTHFR OCA2 PDE4D PDGFRA PIK3CA PIK3CB PIK3CD PIK3CG MAPK1 PTEN PTPN2 SDHA SDHB
SDHC ST6GAL1 SREBF2 STAT3 ABCC8 TFDP1 TNF TRPC4 VEGFA XBP1 ZFAND5 CUBN IL18R1 IKZF3 KANK1 SMG6 PES1 SMUG1 TBL2 CD274 SEMA5B HEATR3 ACAD10 FAM167A FAM167A-AS1
ST6GAL2 SPINK7 AGBL4 SGF29 TMC1 FLACC1 PEBP4 CCDC63 DGKH JAZF1 STEAP1B HECTD4 TEX41 TSPAN11 SLC25A24P1 PLCE1-AS1 VHRT SDCBP2-AS1 LINC01504 PCAT1 H3P10

Score below 0.1, mostly text-mined (1080):
CALCR, CEACAM5, NQO1, HIF1A, MDM2, SLC6A8, TGFB1, MIR203A, CDKN1A, EGF, EPHX1, MT-CO2, APC, EPHB2, IGF1, VEGFC, XRCC1, AKR1A1, FHIT, GLI1, IGF2, IL10, MMP2, PPARG, RAD51,
RARB, TERT, TP73, CXCR4, PRM3, MIR34A, MIR375, UCA1, MTCO2P12, NAT2, BMI1, BSG, CCK, CDH1, DNMT1, DPYD, EGR1, EZH2, FGF2, IGFBP3, EPCAM, MMP7, OGG1, PCNA, TWIST1,
YAP1, HPSE, RASSF1, HPGDS, SLC12A9, ECRG4, TMPRSS11A, FAS, BRCA2, CDK2, CDKN2B, E2F1, ERCC2, FOXA1, IGF1R, IL1B, IL18, KRAS, MMP9, PDPK1, MAPK3, S100A4, AURKA, TLR4, CKAP4,
PDCD4, ARHGAP24, MALAT1, MIR143, MIR93, COMMD3-BMI1, ADH1C, ALB, ALDH1A1, AR, AVP, CASP3, CDK4, CDKN1B, CST3, CTAG1B, CYP2A6, CTTN, GNAS, HMGB1, IFNG, IL1RN, CXCL8, IDO1, LOXL2,
PDK1, PLCL1, PLK1, PRKCI, PROX1, SOX4, TERC, TYMS, VDR, BHLHE40, TP63, TNFSF10, ABCG2, LATS2, POLR1H, DELEC1, SOX17, ORAI1, ATAD1, BAGE4, SLCO6A1, CTAG1A, GSTK1, LINC01194, MIR10B,
MIR139, MIR141, MIR155, MIR214, CASC9, ANGPT1, ANXA1, ANXA2, BIRC5, FASLG, AXL, BAG1, BCL2L1, BRCA1, BUB1B, CASP10, RUNX2, CCNB1, CD34, CD38, CDC25B, CDC34, CDK6, CDKN3, CEACAM3,
CEACAM7, CRYZ, MAPK14, CTSB, EIF4E, EIF4EBP1, ENG, ERBB4, EYA4, F2RL1, FAP, FGF7, FGF13, FOS, FOSB, MTOR, GJB2, GML, GRB7, GSN, GSTM2, GSTM3, H2AX, HDAC1, HGF,
UBE2K, HRAS, HSPB1, HSPB2, HSP90AA1, IL1A, IL2, CXCR2, IL12B, IL17A, CXCL10, IRF2, JUN, JUNB, JUND, KRT16, SMAD4, MAGEA3, MAL, MDK, MKI67, MLH1, ABCC1, MSH2, NQO2,
NRDC, ODC1, PEBP1, PIN1, PKM, PLAU, POLB, POLR2E, POU5F1, PRKAA1, PRKAA2, PRKAB1, PRKCA, LGMN, PSG2, PSMB8, PTK2, PTK7, RARA, RB1, RBBP6, REG1A, RNF2, RPE65, RPS6KB1,
SATB1, SERPINB4, CXCL12, SKIL, SKP2, SOX9, SPP1, SRC, TGM3, TNFAIP3, TP53BP1, TRAF6, TTK, UNG, UVRAG, WNT1, XK, XRCC4, TUSC3, ADAM12, AXIN2, TNFRSF10B, CCN4, PROM1, KAT2B,
SPHK1, HSPB3, MTA1, PTTG1, KLF4, CLOCK, IST1, ZEB2, FRAT1, CHAF1A, PSMD14, TUBB3, NDRG1, MRPL28, SUB1, RAB40B, RIPK3, NLRP1, DKK1, TBC1D9, SIRT1, SNHG1, UBE2S, NXT1, CTAG2,
CRNN, GEMIN4, IL17D, UGT1A1, FEV, LY6K, ZNF654, FBXW7, MEG3, FERMT1, TENM3, MYDGF, DIABLO, GFOD3P, ANKRD36B, GAS5, BHLHE41, ZC3H12A, PDCD1LG2, CLPTM1L, AFAP1-AS1, HAVCR2, NKD2, FOXQ1, IL23R,
PAQR3, DACT2, IL27, SLC39A5, MIRLET7C, MIR100, MIR107, MIR144, MIR146A, MIR148A, MIR183, MIR199A1, MIR199A2, MIR27A, MIR29C, MIR301A, MIR377, MIR451A, MIR193B, MIR483, POU5F1P3, POU5F1P4, SNORD116@, MIR576, HOTAIR,
CD24, ADAMTS9-AS2, FALEC, CCAT2, H3P9, ABCA4, ABO, ACACA, ACTA2, ADAR, PARP1, CRISP1, AGER, AKT2, ALCAM, ALOX5, ALOX15B, ANXA7, APEX1, AQP4, ARG1, BMAL1, ARSA, ZFHX3, ATM,
RERE, ATP6V0C, BNIP3, C4BPA, CA2, SLC25A20, CASP1, CAV1, CAV2, CCNG2, CD3E, CD80, CD59, CD63, CDC20, CDC25A, CDC42, CDH3, CDKN1C, CDX2, CEBPB, CFTR, CHGA, CHRNA3, CKS1B,
CCR5, LTB4R, ABCC2, CNR1, CNTN1, COL6A3, COL11A2, CLDN4, CREB1, CRK, CRMP1, CSF2, CSTA, CTBP2, CCN2, CTNNA2, CTSL, CXADR, CYLD, CYP1B1, CYP2C19, CYP2C9, CYP24A1, DAB2, DACH1,
DAP, DAPK1, DCK, DCN, ACE, GADD45A, DDIT3, DDX5, DHCR24, DNMT3B, DPP4, ATN1, DSC2, DSG3, EPHA2, ELANE, ELK1, EMP1, EMP3, EPHA3, ERBB3, ERCC3, ERCC4, ERCC5, ETS1,
ETV1, EVPL, F2R, F3, FASN, FEN1, FGF3, FGF4, FGF12, FGFR4, FOXC1, FOXC2, FOXM1, FOXO1, FLNB, FLT1, FZD2, G6PD, XRCC6, GAS6, GJA1, GLI2, GNA12, GPR39, GRN,
NR3C1, GRP, GSK3B, GSR, HDGF, HLA-DOA, HLA-DQA1, HLA-DRB1, HLA-G, FOXA2, FOXA3, HOXA1, HOXA9, HOXA13, HOXD13, HP, HPGD, ERAS, HSPG2, ICAM1, ICAM2, ICAM3, ID1, IFNB1, IFNGR1,
IGFBP1, CCN1, IL3, IL7R, IL9, IL11, IL12A, IL12RB1, IL13, IL15, IL15RA, PDX1, ITGA6, IVL, JAK1, JAK2, KRT1, KRT7, KRT10, KRT19, STMN1, LGALS9, LLGL2, LLGL1, LMX1B,
LOX, TM4SF1, MAD2L1, SMAD5, SMAD7, MCM7, MFGE8, MAP3K11, MMP1, MMP10, MMP13, MPO, MSH3, MSI1, MST1, MT1E, MT2A, MT3, MT-CYB, MTHFD1, MT-ND4, MT-ND5, MTTP, MTR, MUC4,
TRIM37, MYD88, GADD45B, NF2, NGF, NOTCH1, NPAS2, SLC67A1, PAH, SERPINE1, PRKN, PAWR, PAX2, PBX1, PCYT1A, PDCD1, PDE4A, PDGFRB, PDHA1, PECAM1, CDK14, PGD, PGF, PIM1, PLA2G2A,
PLG, PRRX1, PON3, POR, POU2F1, POU5F1B, PPL, PRKCB, MAPK8, MAP2K1, MAP2K3, MAP2K6, MAP2K7, EIF2AK2, HTRA1, KLK10, PSMB9, PSMD4, PTCH1, PTPN6, PVT1, RAC1, RAC3, RAD9A, RAD23B,
RAF1, RAP1A, RARRES2, RBL2, RBM3, RBM4, RBP2, RELA, RELB, RIT1, RMRP, ABCE1, RPA1, RPL15, RPL17, RPL34, RPN2, RRAD, RRAS, S100A9, SAFB, SALL2, SAI1, TSPAN31, SAT1,
CCL1, CCL2, CCL11, CCL15, CCL18, CCL20, CXCL11, SEL1L, SHH, SHMT2, SIX1, SIX3, SLC1A5, SLC3A2, SLC11A1, SLC22A1, SMARCA2, SMARCA4, SIGLEC1, SNAI1, SNCA, SNCG, FSCN1, SOAT1, SPRR3,
SSR1, SSX2, STAT1, STC1, SULT1A1, SYT1, TAGLN, TAP1, TCF4, TCF7L2, ZEB1, TCF21, TRBV20OR9-2, TDO2, TERF1, TGFA, TGFBI, TGFBR1, THRB, THY1, TIMP1, TIMP2, TLE2, TSPAN7, TSPAN8,
TM7SF2, TMPO, TMSB4X, TOP1, TPM2, TPT1, TRH, TRPC6, TSC1, UBE2D3, UBE2E2, UCP1, SLC35A2, UGT1A, UGT2B4, UMOD, UMPS, USP4, NR1H2, VHL, EZR, VIM, VRK1, WNT10B, WNT2B,
WRN, XIST, XPC, XRCC5, YES1, YES1P1, PCGF2, ZBTB17, ZNF208, PRDM2, IL1R2, MANF, USP7, ST8SIA4, AIMP2, TFPI2, HMGA2, SLC7A5, MIA, NRIP1, TAM, AXIN1, BAP1, FZD7, LTBP4,
RECK, CUL4A, CUL2, PPM1D, IFITM1, STC2, USO1, AKR1C3, BECN1, URI1, RIPK1, TNFRSF14, TNFRSF6B, TNFRSF11A, SCEL, BANF1, NRP1, CCN5, HDAC3, CDK5R1, PER2, BCL10, LIMD1, F2RL3, MAP3K14,
GPRC5A, PIAS2, CLDN1, CCNE2, DCLK1, AURKB, NOLC1, RAB11B, IL32, NOG, MSC, UBE2L6, MAPKAPK2, GRAP2, MAP4K4, MAGED1, PTGES, CHD1L, AKAP12, ISG15, MDC1, PCLAF, RASSF2, EIF4A3, BMS1,
MAML1, SPATA2, FARP2, RBX1, HDAC6, PDCD6, PARP2, DNAJB6, ABCB6, DNM1L, TSPAN1, ARL4C, TRAP1, ARFRP1, G3BP1, GDF11, TRIB1, MSLN, AKAP8, BCAS2, APC2, PAK4, TNIP1, RACK1, RAPGEF3,
NXF1, CIB1, ARL6IP5, AHSA1, TXNIP, PDPN, POSTN, CELF1, PTGES3, HSPH1, JTB, GADD45G, FASTK, BTG3, MLLT11, TMED10, FERMT2, KCNQ1OT1, SPINK5, IL24, CNMD, CD160, FSTL1, OIP5, RRAS2,
PUF60, ZHX2, SBNO2, MMRN1, RAB3GAP1, TPX2, KDM1A, SMG1, PEG10, MPRIP, KCNH4, SLC44A1, ANGPTL2, SEC14L2, PADI4, PLA2G15, TMEFF2, PRDX5, RNF19A, MTHFD1L, POLDIP2, ZBTB20, RGS22, PHGDH, NKX2-8,
PABPC1, LAMP3, IL37, DROSHA, HOOK2, PSAT1, STOML2, IL22, ZFTRAF1, F11R, FOXP3, NDUFA13, LEF1, ACP6, IGF2-AS, NT5C3A, SLC25A37, DACT1, CHST15, ZMYND10, UBR5, SIRT6, IL23A, SPA17, TLR9,
NANS, KRT20, CRCT1, DLL4, UGT1A8, FBXL19, MARCHF5, OTUD4, XAF1, FBLIM1, TRIM44, RNF111, SYTL2, TUG1, SLC52A1, ANO1, SBNO1, NAT10, QRSL1, CHDH, LAPTM4B, TMEM176A, ZNF331, SAGE1, SOX6,
OTUB1, MFN1, CHFR, ACSS2, ERBIN, STK31, BDH2, C1GALT1, ADAMTS9, ACKR3, AKR1B10, CYSLTR2, SLC44A2, DANCR, S100A14, NDRG2, TENM2, INTS2, MIB1, KLHL1, USP28, NHSL3, SUGP1, IL21, ZNF667,
GOLPH3, GORASP1, CDCP1, MARCKSL1, RSRC2, WNK1, TRPM8, FSD1, MUL1, FAT4, NEIL1, VTCN1, LIN28A, FBXO31, NANOG, WLS, GRHL2, NAA25, RNF34, ALPK1, WNT10A, MAGED4B, NECTIN4, TSC22D4, CRISPLD2,
USP26, FSD1L, PHF6, SARNP, RHOXF2, ACCS, CCDC54, RIOX2, SNHG7, BAGE3, TSLP, TSPAN18, EMILIN3, WDR20, MTDH, SCGB3A1, NAF1, PRRT2, FBXO32, KLF17, OSR1, KCNH8, CKS1BP7, CTCFL, LINC00261,
OR2AG1, DACT3, PDIK1L, LRATD2, CBLL2, ADAMTS16, JMJD1C, FOXK1, CT47A11, IS1, ZFP82, RPL34-DT, TMED10P1, FFAR4, ABCB5, VSIG1, SOX2-OT, PWAR4, LINC-PINT, CSAG3, LIAT1, VLDLR-AS1, POTEG, MIRLET7G, MIR122,
MIR126, MIR127, MIR129-2, MIR140, MIR150, MIR152, MIR16-2, MIR186, MIR187, MIR192, MIR196A1, MIR196A2, MIR197, MIR198, MIR20A, MIR200A, MIR204, MIR205, MIR206, MIR210, MIR212, MIR219A1, MIR221, MIR224, MIR24-1,
MIR296, MIR302A, MIR30B, MIR30E, MIR31, MIR34B, MIR96, MIR17HG, MIR302B, MIR326, MIR335, MIR338, MIR339, MIR340, MIR372, MIR373, MIR374A, MIR361, MIR382, MIR423, DUXAP8, DUXAP10, MIR363, MIR20B, MIR433,
MIR491, MIR146B, MIR202, MIR494, MIR498, MIR499A, MIR502, MIR506, MIR486-1, MIR487A, RASSF10, CT47A7, MIR539, MIR542, MIR556, MIR574, MIR593, MIR601, MIR625, MIR655, SSX2B, CT47A10, CT47A9, CT47A8, CT47A6,
CT47A5, CT47A4, CT47A3, CT47A2, CT47A1, MAGED4, HULC, NBAT1, TDRG1, MIR873, MIR543, GAEC1, SYCE1L, MIR1294, LINC00184, PANTR1, LINC01234, DDX11-AS1, CCAT1, CT47A12, RPL17-C18orf32, MIR550A3, DNM3OS, LINC-ROR, LINC01617,
SEMA3B-AS1, CSAG2, CERNA3, TPM1-AS, H3P17
